UCA codon-amino acid adaptor activity
Candida dubliniensis CD36, Gene Ontology annotations

A triplet codon-amino acid adaptor activity that recognizes a UCA codon.

Identifier: GO:0033407
Synonyms: TCA codon-amino acid adaptor activity
Parent terms: is a triplet codon-amino acid adaptor activity
Aspect: molecular function
Evidence codes: ISM sequence model

Genes annotated directly (3):
- tS(UGA)2: enables, ISM PMID:9023104
- tS(UGA)1: enables, ISM PMID:9023104
- tS(UGA)3: enables, ISM PMID:9023104
